Organism: Drosophila melanogaster
Source: Gene Ontology annotations
Aspect: molecular function
Evidence codes: IBA biological aspect of ancestor; IEA electronic annotation; IMP mutant phenotype; ISS sequence or structural similarity

Genes annotated directly (1):
- Lipt2: enables, IMP PMID:42528155; IEA; ISS; IBA

GO term: lipoyl(octanoyl) transferase activity
Catalysis of the reaction: L-lysyl-[protein] + octanoyl-[ACP] = H+ + holo-[ACP] + N6-octanoyl-L-lysyl-[protein].
Identifier: GO:0033819
Synonyms: lipoate/octanoate transferase activity; lipoyl (octanoyl)-acyl carrier protein:protein transferase activity; lipoyl (octanoyl)-acyl-carrier-protein-protein N-lipoyltransferase activity; octanoyl-acyl carrier protein-protein N-octanoyltransferase activity; octanoyl-acyl-carrier-protein-protein N-octanoyltransferase activity; octanoyl-acyl-carrier-protein:protein N-octanoyltransferase activity
Parent terms: is a acyltransferase activity, transferring groups other than amino-acyl groups; is a catalytic activity, acting on a protein
